Organism: Rattus norvegicus
Source: miEAA, miRWalk GO mature

microRNAs (4):
- rno-miR-1-3p
- rno-miR-15b-5p
- rno-miR-16-5p
- rno-miR-494-3p

microRNA set: GO0033138 positive regulation of peptidyl serine phosphorylation
